Sialuria or French Type Sialuria
Homo sapiens, SMPDB, Enrichment Map gene sets

Identifier: SMP0000216

Genes (17):
- AMDHD2 (amidohydrolase domain containing 2)
- CHIT1 (chitinase 1)
- CMAS (cytidine monophosphate N-acetylneuraminic acid synthetase)
- GFPT1 (glutamine--fructose-6-phosphate transaminase 1)
- GNE (glucosamine (UDP-N-acetyl)-2-epimerase/N-acetylmannosamine kinase)
- GNPDA1 (glucosamine-6-phosphate deaminase 1)
- GNPNAT1 (glucosamine-phosphate N-acetyltransferase 1)
- HEXA (hexosaminidase subunit alpha)
- HK1 (hexokinase 1)
- NAGK (N-acetylglucosamine kinase)
- NANP (N-acetylneuraminic acid phosphatase)
- NANS (N-acetylneuraminate synthase)
- NPL (N-acetylneuraminate pyruvate lyase)
- PGM3 (phosphoglucomutase 3)
- RENBP (renin binding protein)
- SLC17A5 (solute carrier family 17 member 5)
- UAP1 (UDP-N-acetylglucosamine pyrophosphorylase 1)
